basolateral plasma membrane
Bos taurus, Gene Ontology annotations

The region of the plasma membrane that includes the basal end and sides of the cell. Often used in reference to animal polarized epithelial membranes, where the basal membrane is the part attached to the extracellular matrix, or in plant cells, where the basal membrane is defined with respect to the zygotic axis.

Identifier: GO:0016323
Parent terms: is a plasma membrane region; part of basal plasma membrane
Aspect: cellular component
Evidence codes: EXP inferred from experiment; IBA biological aspect of ancestor; IEA electronic annotation; ISS sequence or structural similarity

Genes annotated directly (8):
- MYO1D (myosin ID): located in, ISS (part of intestinal villus)
- SLC4A4 (solute carrier family 4 member 4): located in, EXP PMID:11029313; IEA; ISS | is active in, IBA
- ALPK2 (alpha kinase 2): colocalizes with, IEA | located in, IEA
- SLC51A (solute carrier family 51 member A): is active in, IEA | located in, IEA
- ATP6V1B1 (ATPase H+ transporting V1 subunit B1): located in, ISS; IEA; ISS PMID:14585495
- SLC46A1 (solute carrier family 46 member 1): is active in, ISS; IEA | located in, ISS; IEA
- PDZD11 (PDZ domain containing 11): is active in, IBA | located in, ISS
- ATP7B (ATPase copper transporting beta): colocalizes with, IEA

Genes annotated directly: located in, IEA; ISS (9):
UMOD, SLC22A6, ANXA1, SPEF1, BSG, SLC43A2, CLDN7, SLC43A3, TSHR

Genes annotated directly: located in, IEA (108):
A0AAA9TAB1, A0AAA9TJD5, A0AAA9TZ11, A0AAF6YHR7, ABCC10, ABCC4, ABCC6, ADCY8, AJAP1, ANK2, ANK3, AQP8, ATP1B1, ATP2C2, ATP7A, CALHM1, CALHM3, CLCN2, CLCNK, CLDN19, CNNM2, CNNM4, DIO1, DSP, EGFR,
ENPP1, EPPK1, ERBB2, FLOT1, FXYD4, FXYD5, HEPH, IDE, IQGAP1, KCNJ16, KCNJ4, KCNQ1, LDLR, LEPR, LIN7C, LOC100337390, LOC100847574, LOC100848700, LOC101906567, LOC509854, LOC515333, LOC517475, LOC520016, LOC520237, LOC522784,
LOC526757, LOC528412, LPO, LRP1, MEGF11, MLC1, MSN, NDRG4, NEDD9, NKD2, NOD1, ORAI1, OTOF, PALM, PKD1, S100G, SCTR, SLC14A2, SLC16A12, SLC16A3, SLC16A6, SLC17A5, SLC19A1, SLC22A10, SLC22A11,
SLC22A2, SLC22A20, SLC22A3, SLC22A4, SLC22A8, SLC23A2, SLC26A5, SLC26A7, SLC29A1, SLC29A2, SLC29A4, SLC2A9, SLC30A1, SLC31A1, SLC38A1, SLC39A5, SLC39A8, SLC40A1, SLC41A1, SLC47A1, SLC4A1, SLC4A11, SLC4A2, SLC6A12, SLC6A6,
SLC7A1, SLC7A7, SLC7A8, SLC9B2, STX2, TFRC, TLR9, VANGL2

Genes annotated directly: is active in, IBA | located in, IEA (22):
ABCC3, ABCC5, CXADR, EPCAM, ERBIN, LOC100299180, LOC100337076, LOC107131247, LOC509911, LOC521568, LOC523126, NUMB, RHCG, SCRIB, SLC16A8, SLC2A1, SLC4A5, SLC4A7, SLC4A8, SLC4A9, SLC51B, SLCO1C1

Genes annotated directly: is active in, IBA (17):
- AQP7 (aquaporin 7)
- AQP9 (aquaporin 9)
- CA11 (carbonic anhydrase 11)
- CD44 (CD44 molecule)
- CFTR (CF transmembrane conductance regulator)
- GIPC1 (GIPC PDZ domain containing family member 1)
- GIPC2 (GIPC PDZ domain containing family member 2)
- HPGD (15-hydroxyprostaglandin dehydrogenase)
- LRRC7 (leucine rich repeat containing 7)
- MTTP (microsomal triglyceride transfer protein)
- SLC16A5 (solute carrier family 16 member 5)
- SLCO2A1 (solute carrier organic anion transporter family member 2A1)
- SLCO2B1 (solute carrier organic anion transporter family member 2B1)
- SLCO4A1 (solute carrier organic anion transporter family member 4A1)
- SLCO6A1 (solute carrier organic anion transporter family member 6A1)
- TACSTD2 (tumor associated calcium signal transducer 2)
- VSIG1 (V-set and immunoglobulin domain containing 1)

Genes annotated directly: located in, ISS; IEA (27):
- AQP2 (aquaporin 2)
- ATP1A1 (ATPase Na+/K+ transporting subunit alpha 1)
- ATP1B3 (ATPase Na+/K+ transporting subunit beta 3)
- AURKA (aurora kinase A)
- B4GALT1 (beta-1,4-galactosyltransferase 1)
- BEST2 (bestrophin 2)
- CD300LG (CD300 molecule like family member g)
- CD81 (CD81 molecule)
- CHRM3 (cholinergic receptor muscarinic 3)
- CLDN1 (claudin 1)
- DSTYK (dual serine/threonine and tyrosine protein kinase)
- FOLR1 (folate receptor alpha)
- LIN7B (lin-7 homolog B, crumbs cell polarity complex component)
- NOD2 (nucleotide binding oligomerization domain containing 2)
- PKD2 (polycystin 2, transient receptor potential cation channel)
- PLPP3 (phospholipid phosphatase 3)
- RHBG (Rh family B glycoprotein)
- SLC14A1 (solute carrier family 14 member 1)
- SLC22A1 (solute carrier family 22 member 1)
- SLC22A7 (solute carrier family 22 member 7)
- SLC22A9 (solute carrier family 22 (organic anion transporter), member 9)
- SLC26A11 (solute carrier family 26 member 11)
- SLC39A14 (solute carrier family 39 member 14)
- SLC5A3 (solute carrier family 5 member 3)
- SLC6A13 (solute carrier family 6 member 13)
- SLC9A1 (solute carrier family 9 member A1)
- WASF2 (WASP family member 2)

Genes annotated directly: located in, ISS (5):
AQP1, EPB41, EZR, MYO1A, NAIP

Genes annotated directly: is active in, IBA | located in, ISS; IEA (7):
AQP3, LIN7A, ABCC1, SLCO3A1, SLC4A10, SLC16A1, AQP4
